# RAZUPENEM

Organism: Homo sapiens
Source: Probes & Drugs

Targets (7):
- DACA: inhibitor; drug target
- DACB: inhibitor; drug target
- DACC: inhibitor; drug target
- FTSI: inhibitor; drug target
- MRCA: inhibitor; drug target
- MRCB: inhibitor; drug target
- MRDA: inhibitor; drug target
